Organism: Homo sapiens
Source: DisGeNET, all sources
Class: Disease or Syndrome

Score 0.3 or more (4):
IGSF1, TSHB, TRHR, SLC30A10

Score 0.1 to 0.3 (14):
- PROP1 (PROP paired-like homeobox 1)
- POU1F1 (POU class 1 homeobox 1)
- LHX3 (LIM homeobox 3)
- HESX1 (HESX homeobox 1)
- LHX4 (LIM homeobox 4)
- GH1 (growth hormone 1)
- PRL (prolactin)
- ARID1A (AT-rich interaction domain 1A)
- KATNIP (katanin interacting protein)
- DMXL2 (Dmx like 2)
- SETBP1 (SET binding protein 1)
- NIN (ninein)
- MAGEL2 (MAGE family member L2)
- RALGAPB (Ral GTPase activating protein non-catalytic subunit beta)

Score below 0.1, mostly text-mined (17):
TRH, POMC, TBL1X, CDKN1C, ACE, ELN, GHRHR, GTF2I, IGHD, LEPR, SLC20A1, SOD1, SST, TNF, XPR1, GTF2IRD1, NCOR2

Disease: Central hypothyroidism
UMLS: C0271801
